# NCCSTCK140

Organism: Homo sapiens
Source: Harmonizome dataset CCLE Cell Line Gene Expression Profiles
Set type: cell line
Association: gene-cell line associations by differential expression of gene across cell lines
Measurement: gene expression by microarray

A immortal human stomach-derived cell line cell that has the characteristics: Human cell line derived from stomach cancer. (Cell Line Ontology, CLO_0050803)

High expression (617):
ZNF662, ATG9B, ATP13A4, ENDOU, ADAMTSL4, ACHE, HCG22, SLITRK1, AADACL2, BNIPL, PHLDB3, DIPK2A, TSC22D2, PRSS27, P2RX2, MUC16, SHISA2, BICRA, GRHL1, SH3GL1, OPA3, CBX8, UFM1, MAFB, SPINK5,
GRIN3B, FOSB, HIGD1A, KLF10, MARK4, ZNF223, ANOS1, MTSS2, NDFIP2, SACK1B, CDC42SE1, H19, CERS3, GJB6, H2BC21, ITPKC, ARHGAP23, KLC3, SERTAD3, SMIM5, KLK8, TEAD3, TINCR, ACE2, TPTE,
WNT6, CYP2W1, SLITRK6, PPP1R3B, DEFB126, ATP1A4, ADGRF4, HIC2, SPRR3, TGM5, ADAM17, BRSK1, ANP32CP, PLEKHF2, AP2A1, CAPNS2, THRB, ALS2CL, CNOT3, SERPINB12, KDELR1, CRISPLD1, SLC46A1, FURIN, GIPC1,
BCAM, UPK2, ARID3A, TMPRSS11B, IL36RN, ZNF211, ACOT11, PPP1R15A, SLC22A11, ZNF784, ULK1, ULBP3, DLGAP4, FOS, SELE, GPCPD1, DEDD2, SRC, PGLYRP4, ATP6V1B1, ARL15, ZNF628, PTOV1, VPS39, SLC22A23,
PEDS1, MSX2, SAMD4B, CHMP1B, ZNF221, TNNT3, ZNF574, ETHE1, SEMA6C, IRF2BP1, DOCK3, CIC, ZNF134, PRICKLE2, CYP1A1, LIN7B, RAB2A, MUC15, PTH1R, DSG1, OPRK1, HERPUD2, RAB9A, COG6, ARAP1,
ICOSLG, H2BC5, SEMA3F, RNF217, RDX, LIMK2, C1D, IER2, JUP, SLC16A2, NYNRIN, PBX2, FABP4, ALDH16A1, OR7D2, KRT1, SELP, GYS1, IRF3, ADRB1, GAST, BBOX1, PIAS1, SPTLC3, TMEM259,
SLC30A2, CD276, ACVR1C, TMEM266, GCNT4, SCAF1, NECTIN4, PLEKHA7, PLD2, MARCKS, NPFFR2, CYTH2, FREM2, LSM14A, ABCA12, GORASP1, S100A9, MINK1, CDH12, ERVW-1, STON2, SP6, IRAG1-AS1, C12orf56, STRN4,
ABCA5, UCA1, TSPAN3, ERF, SERTAD1, ASCC2, BICDL2, SUPT6H, SELL, KANK4, FOXN1, ZNF609, KIFAP3, TMEM212, ATRN, PLPP6, SPAG17, UPK1A, KERA, FZD6, PHEX, GARRE1, CDH1, GOPC, INAFM1,
NUCB1, PPDPF, TASP1, DSC2, C1orf105, PARD6B, PRTG, CLCA2, PSORS1C2, CDR2L, GPR87, GJB2, PRM2, ST13, SPMIP4, SMPDL3A, S100A11, MAGEA8, PTPRZ1, DBP, DNAJB1, CSTA, EPHA7, RPS6KA4, KIF3B,
SPSB1, TREH, IGF2-AS, RPL13A, ZFP36L1, ZNF750, POFUT1, CNBD1, COG3, BMP7, SUSD6, HOXA1, SCAMP4, BLCAP, MYH14, GOLGA4, DNAL4, FOSL2, OR4N4, FAM9B, LOC100507221, TOM1L2, TM9SF2, PCAT6, PPP1R14C,
CA4, PXDNL, ZFP36L2, PKP3, PRSS22, SUCO, NR2F2, C5AR1, NCOA2, SNCG, TRIM29, TGIF1, MAPK8IP3, SERPINB13, ABCA13, SH3D19, EID2, MEIS1, MED29, CPVL, ITM2B, PHF2P1, NTN5, NKIRAS2, PRSS8,
MOCS3, CMTM3, OVOL1, OSBPL2, PERP, S100A8, NPIPB15, TTC5, NLRP2, IRF6, DVL3, LILRB5, KCNAB1, EVPL, ITSN1, TAF1B, GRN, DUSP10, BMF, ZNF385A, NAALADL2, MIB1, MYL7, H2AC8, CFAP57,
CNKSR1, PPP1R13L, GPATCH1, TPT1, TM9SF4, RABGAP1, ZNF524, TACR1, H2BC12, PRR12, TAB3, KLF4, TMEM117, LMBRD1, PCMTD1, TMEM79, LURAP1L, CASQ1, SPATA6L, BMP2, MED25, TIGD6, H2BC7, KRT10, AQR,
CBR1, SUCNR1, NFKBIA, RPL30, INPP5J, ENTREP1, ZBTB45, CDC50B, RHOU, PIGT, STARD5, VN1R1, UBALD1, KRT9, WFDC5, JUNB, CLTRN, VPS41, CCDC120, GABRG2, NOD1, AHDC1, SEMA4B, JOSD2, SLC5A12,
EQTN, NKAIN3, TMEM132B, INSL6, A2ML1, PPP2R1A, SLC13A4, PSENEN, DSC3, ZCCHC3, DSG3, KRT6C, SMTNL2, TCF7L1, DNAH5, NF1, DICER1, SHKBP1, YWHAZ, RAP2B, EYA2, PDCD6IP, CYP19A1, PLXNB1, PITHD1,
CLINT1, DCBLD1, TMEM41A, MTMR3, PWWP2B, PLXNB2, CST3, RNF31, PGAP2, ARHGEF10L, HNRNPUL1, SIRT2, CUX1, RYR2, TPTE2P6, PIK3IP1, EDC3, CNOT12, RYR3, H2BC10, CDIN1, KLHDC8B, LSAMP-AS1, MANBA, SUPT20H,
ZNF12, EPB41L4B, CYP7B1, CSNK1D, KRT27, LYPLA2, ZNF155, SLC39A2, ADAM30, ELF5, ZFP41, SMIM11, PNRC1, PWWP3B, APP, FAM20A, DISP2, CAMSAP3, LOC727924, EAPP, CHN2, SEMA3D, EIF2AK1, NXPH4, LY6G6C,
NPEPPS, ADAMTS18, CCNL1, SLC5A10, BLOC1S3, PIEZO1, ACVR2A, LOC100652931, ZNF224, TNNC1, RNF19B, PCDH7, FLVCR2, ERGIC3, RUSF1, VTCN1, SRSF6, LUZP2, KLF5, KLHL31, LINC00102, AMDHD1, C6orf163, RBM42, COG7,
RGL2, IGF2BP2, PPP1R11, TCN2, THBD, SERPINB4, CCDC97, FKRP, INSYN1, ABCA2, MLNR, B3GNT5, ZBTB43, DNAAF9, HEY1, SKIL, HCAR1, FBXL2, PP14571, C1orf21, NEDD9, ABCA9, SASH1, ZBTB46, FOXP2,
ZNF707, CLPTM1, AP1B1, LOC100507516, ACSM1, MARK1, IP6K2, FRMD4B, ANKRD65, KBTBD7, RARB, FRAS1, FSCN2, BHLHE40, TP63, TRAPPC12, CLIC3, PPP1R37, NIPAL4, LOC730236, ZC2HC1A, TRPV5, MTHFSD, SLCO1A2, RBM39,
MGC27382, RAB25, ID1, LRRC1, TESK2, LENG8, MARCO, DDR1, P4HB, FBXL3, CLN5, MGC34800, KRT19P2, RETREG3, PLAGL2, HSF4, COX19, H1-2, RPRD1B, SH3BP1, TMEM184B, HID1, PTPN21, DIS3, MOB3B,
KRTAP2-1, EFR3A, TET3, ZNF823, CNN2, PPP1R13B, PEX2, SLC6A4, CST8, MAG, ZNF264, SIK1, HOXA-AS2, KCNG1, KPTN, KRT13, KDM4C, TMEM214, ANKRD46, CD99P1, ABHD5, LGR4, ID2, TMED3, CPAMD8,
FUT1, DCXR, RAB11B, SLC2A3, WDR26, LYPD6B, SLC60A2, RXRA, ADAMTS15, ALG12, SBNO2, DSC1, SFRP4, GALNT7, DOCK8-AS1, CDC37L1, SACK1F, TRAK1, PRODH, LOC100507291, JUN, TULP4, DNAJB2, CGA, H3C4,
RNF111, CGNL1, GOLPH3, KDM5B, TMEM40, PGLYRP3, OSR2, ABHD12, KDELR2, ANO8, PPL, SOX21, LRRC71, IGFL2, SUN1, FAM227B, JUND, ARFGEF1, JAG2, MICU2, PRRG2, MYH1, MEIS3, PRB3, PTPRA,
TTLL7, MIER2, EP300, ALPG, MFAP3, CNOT11, ETV3, GID8, USF2, SDC4, PROM2, SCEL, FAM91A1, PBXIP1, PTPRU, FGFR3, TDRD10

Low expression (1040):
OR2F1, PMS1, RPL3L, TSSK3, AKAIN1, BCL2L14, UTS2B, TTTY12, LOC284950, RPL13P5, KRT73, ZC3H15, CPNE4, ZPBP, NPY2R, CD99L2, ORMDL1, SMYD1, MZT2B, RP1L1, CYP2E1, DIO1, BCCIP, LARS1, SEMA5B,
GUCA1A, RBM27, MRPL24, SPATS1, ASNSD1, ZFP30, TRAV12-3, SUN5, MAGEB3, MTTP, TMPRSS11D, PRSS30P, RTTN, CCM2L, FLJ25758, FOXN2, CDH20, TMEM72-AS1, MZT2A, RIIAD1, PENK, SGO2, HOXC12, PURG, ING5,
METTL27, MYRIP, NUDT5, HSPA14, ADAM29, SUV39H2, LOC100506895, EXD3, MELK, NSD2, CD300A, MIR29C, TTL, DTYMK, DISP3, CCDC18, SLC6A17, CLCNKB, AGFG2, GPATCH11, TMPRSS5, ZNF236, MFAP4, GK, MPHOSPH9,
MIS12, NIBAN3, TCL1B, CADPS, ANKRD33, HBB, CD93, LINC02961, PROX1, ACBD6, CYP2B6, NDNF, NR1I2, IGLV4-3, APOBEC3D, ASB1, MCMBP, BPIFB6, GALNT15, OXER1, PCA3, HINT1, THAP3, HTR2B, CSF1,
IRGC, H2AZ1, LOC100506725, LOC100506870, ADCYAP1R1, LAIR1, NGB, LOC100507560, ZNF175, MEIG1, PCDHGC4, TCEAL7, LIN54, DUSP26, AMPD1, CEP55, RTL9, DYDC1, MPC1, SEC61A2, STAB1, SV2B, PALD1, C2orf69, HARS2,
MMP21, NLGN3, PAEP, USP1, COL27A1, ODF1, ADRA1B, PMCH, CSN1S1, TREM2, KCNIP2, NLRX1, FAM124A, ILKAP, HARS1, KYAT1, KDM5D, STIL, CAHM, RMST, LYG1, NLRP9, SEC31B, TCERG1, MT1G,
DHX9, LOC100506860, C6orf118, SLC25A53, ADO, CHRNA9, ADAD1, DYRK3, SMC3, APOM, LOC100507654, ADH7, DIP2C-AS1, CCR9, GHRHR, F11, BRD8, SLC6A3, ARHGAP11A, RGS3, OR1C1, SLCO6A1, OAZ3, ZNF92, RAPGEF6,
SSR4P1, LOC728743, KLRG1, SCGB1A1, KIF18A, ANO7, BPIFA1, ASPM, WNT16, HORMAD1, CDH7, UBE2D2, PPP1R27, RHOXF1, UROD, CELA3A, SLC25A5-AS1, TMEM119, ESPNL, ADARB2-AS1, GML, SAMD14, HRH3, B3GALT5-AS1, CPSF4,
NANOS2, GAPDH, CUTC, PRR30, MYO15B, EDN3, LOC100506379, TMEM151B, LINC00458, VCAM1, TSPYL6, PRELID3A, EDIL3, DAOA-AS1, HPS5, SAP30, PICSAR, PSMB1, GTPBP6, MROH9, RIMS2, SMAD5, DBF4, TSPAN18, GPA33,
LAMC3, DIPK1C, SLC5A1, KCNU1, GRIK1, CBLN2, LOC100128653, SYCP1, CBLN4, GRIK1-AS2, SFRP2, FCN1, RBM12B-AS1, KCNK7, SLC5A9, BCS1L, UBAP1L, IGLV1-40, HPGDS, DISC1, FCMR, CST7, GFI1B, DCUN1D4, PPY,
PGC, KLHL41, CHRNA4, GZMA, KGD4, CABP7, LRP8, FAM47A, LILRA1, ZNF674, FER1L6-AS1, PRL, MTERF4, LECT2, C5orf24, DNAJC5B, FAM50B, PADI1, MRGPRF, OSGEPL1, DEFA5, POC1B, MLC1, FAM228A, OR8D2,
VENTX, SOX10, PRDX3, TRIM48, CENPE, TRAV8-6, FAIM2, ADRA2B, ATOH1, CDCA2, CHAC2, HAUS1, OR51B6, ZCCHC4, NUF2, JMJD1C, LINC00092, SLC4A4, MIX23, SAG, C10orf62, TAAR3P, NEU1, MICU1, TPR,
HDAC9, MRGPRX2, SLC25A40, NCAPG, LOC100507642, RBFA, OR5V1, CTSG, GSTP1, CUEDC2, AP4B1, CCT7, ADAM12, TIE1, LMX1A, TSEN15, VIPR2, GPRC6A, MICAL2, HHIPL2, DPYD, KNL1, KIF20A, VGLL2, TAC1,
THAP4, LMNTD1, CDC25C, TRPC3, PCSK2, CLCA3P, ZNF37A, CMSS1, CENPF, PDE1C, GPR173, SLC22A16, ODF4, ACTL7A, PMPCB, RNF186, PRPS1, SLC25A18, BCL2L15, ZNF142, ABCF2, OR52A1, CEP85L, IL31RA, MATR3,
TNN, DUSP12, LCK, KY, LINC02907, KIF5C, SLC17A6, GPN3, RXRG, LHX9, TRIM46, STARD9, DPEP2, DDI1, MTRFR, CCNB1, POU1F1, CX3CL1, MND1, SLC45A2, CACNA2D1, EMC9, TAFA1, ZP1, PDZRN4,
LILRA5, ATP2C1, C9, ARPC5, SMC6, TSPAN32, ELAVL2, FAM53C, ZNF835, CBX5, NXNL1, CBLN3, FGF4, HIVEP3, CCR2, PGK2, ANKRD24, RAB35, SLC28A2, HDAC4, MKI67, ZNF438, LRRC37B, SNHG4, LYRM7,
PIF1, HJURP, NOBOX, ADGRF2P, LOC81691, LRRC27, HOXB1, EIF2B3, ADAM22, UTP15, MXD3, TIMM17A, KCNJ11, CHRM5, ANKRD26P3, UQCC6, C1orf220, ZBTB37, FAM216A, PLA2G4C, ATP9B, KIF20B, CSGALNACT2, ZPBP2, MEPCE,
HMGCS2, TIMM21, DIAPH1, TIMM8A, LYNX1, DSCAM-AS1, WDR76, CHD1L, TAT, DDC, KLRA1P, PASK, BATF3, DCHS2, ACAT2, NOC3L, MMP24, CCDC190, PPP1R17, HSPA9, OR7C2, FRMPD4, TXNL4A, LDLRAD4, TRAF1,
SLC5A4, CDH6, HAUS8, SRR, ATP2B3, LMNB1, GIN1, CRCP, RPS4Y1, HMMR, MACROH2A1, CD180, FAHD2A, TRMT1L, BPIFB1, CDH23, TCAP, TRHR, GCK, TIMM23, EDRF1, CD84, THAP5, ZNF107, MRGPRX1,
CENPI, ZNF37BP, CHAD, LCN10, AGTR1, MFF, ADORA2A-AS1, TPO, POLR3G, MARCHF4, CYGB, NAT16, RET, EZH2, TAF5L, MIR7-3HG, LOC284865, FGF14, PPEF2, CENPA, CDC123, ZNRF4, KIF2C, GAL3ST3, LOC284080,
TYMP, TKTL1, SHOC1, CEP43, CDCA3, PDE6B, TESMIN, GCC1, MBLAC1, TAS2R8, AP3M2, PRDX1, LOC645188, DCLRE1C, CLDN15, NAA11, LPIN1, HORMAD2, CCDC112, MCM2, TRDC, PKDREJ, CDKN3, FOXI1, GUCA1B,
STAM, NFU1, PACC1, ING4, MTHFD2L, MGC15885, TEX36, TMEM164, ETFBKMT, PZP, HEPACAM, ISLR2, NDUFA2, IFNA16, RPA4, ZFYVE27, UHMK1, DNMT1, NFATC4, DDX46, SSR2, PROKR2, SYCP3, TXNL1, KIF4A,
CHIA, LOC100289098, LINC00312, ABCB5, LINC00862, ZNF251, LINC00305, SMAD2, SLC51A, TLL2, TAF9, SMYD4, MS4A8, ADAMTS14, KIF14, LINC01558, TMEM200B, H2AP, SPATA19, MS4A2, PPP1R7, VASH1, PTGFR, PFDN2, PSTK,
RFC1, SLCO1C1, ST8SIA3, YARS2, NAA10, TGM6, TAF6, LTF, UBE2T, ATOH8, NARS1, UTS2R, KRTAP9-3, OR1F2P, XRCC2, FAM161A, AP1AR, FAM13B, SNX12, PLA2G12B, DCK, TRAV27, ZKSCAN5, LOC100506374, NLN,
FBXL5, AVPR1A, SNAP47, MUCL1, DPP6, PFAS, KIF11, SPAG5, UGT3A1, FIGN, MTIF2, FAM167A-AS1, CRMP1, SYCE2, ENHO, NDUFA10, ZFP1, PHF21B, VIP, FRMD7, OLFM2, LOC283856, CFAP157, GLB1L3, KCNA3,
CACNB2, RACGAP1, DENND5B, NEIL3, LOC100506679, ERCC6L, KRTAP8-1, FOXM1, TTTY15, HTR1A, PLA1A, SHBG, POLA2, IDI1, TMEM121B, C5orf47, IZUMO1, KRTAP10-11, DLG4, NCAPG2, LOC644656, C9orf40, ABCB1, TACC3, CPA3,
TTC29, CD27, NLRP14, CNOT9, ITPK1-AS1, LOC339166, SFXN2, SHMT2, SLFNL1, TMEM255B, ZBTB3, FH, ANKRD16, OPN5, TCF19, CFAP58, TXNDC15, SERPINA9, DTX2P1-UPK3BP1-PMS2P11, AARSD1, OTP, ALMS1, SLC26A10P, CAPN10, LOC149373,
CTAGE11P, CATSPERD, GCAT, KRTAP11-1, LOC100506476, CFAP61, DLK1, BMP10, CMC2, ADAMDEC1, MCTS1, TTC9C, CENPN, ACMSD, LOC100130872, PHAX, NUDT11, MMP26, A2M, FOXF1, INHBC, DLGAP5, STMN1, STIM2, HNRNPF,
HCN4, ZNF781, MTCL3, CENPK, SHC4, CDK1, LAG3, WDR12, TNFRSF18, LOC100506858, SNORA61, CKAP2L, DKFZP434A062, CTH, EME1, FASLG, C22orf42, AZGP1P1, MIR9-1HG, HSPA1L, SLC25A14, ACACB, INCENP, AQP9, PBK,
POU4F1, INTS4P1, HDAC3, CFLAR-AS1, CAMLG, GRIP2, BMS1, ATP6V0B, CYP27B1, EXOC6, NPR3, KCNK5, CEP350, MAP1LC3A, TCERG1L, STX2, S100A3, MRGPRG-AS1, KIF1A, GTF2A1, NLRP8, TSACC, HK3, GATB, KLK15,
PRELP, KCNG3, MRPS16, LINC00330, CENPS, USP13, CTXN3, LOC730098, TBX6, LINC01618, GTSE1, ATE1, GABRG3, RELL2, SELENOH, BORCS5, HAUS3, USP44, TMEM42, CLDN17, TEC, HBBP1, ABL2, SST, COPS6,
SNHG12, CBLL1, HAS3, UBE2B, ADAMTS2, FLRT1, DEPDC1, PRG2, VXN, GPRIN3, COLEC10, HLF, C22orf46P, PTGR3, PDCD2, TAS2R5, SLC25A48, KCNT2, GNB1, LOC643201, MATN1, UTP11, CDH4, KIN, SLC26A7,
NPBWR1, ATG4C, ORC1, RGMA, CDCA8, MYBPH, RAD54L, TUBGCP2, TXNRD1, STX1B, ESCO2, SP5, PMFBP1, WDR81, KLRB1, LAP3, DZIP1L, ZNF25, ACSBG2, CSN3, NEUROG3, F13A1, TAAR9, KRT34, PSMD9,
CHCHD3, MFNG, HSPA4, CEP295, CAMTA1, CHCHD1, ECT2, CYP7A1, COPS8, GPR6, PACRG, HES7, CCNYL2, SIGLEC1, GPR34, FITM2, PSMC3IP, DNAJC8, STPG4, HNRNPA3P1, NTNG2, CATSPER3, SLC66A2, LIPT1, SPEM2,
GCLM, PTPRO, PRC1, SMPX, C2CD4C, CIMAP1D, IGSF9B, ZPLD1, CHRNB1, PCDHGA9, IGHV1-69, ERCC8, MIR4500HG, COPS7B, DELE1, ZAR1, HRC, CHD1, CTRL, MYL4, UTP14A, R3HDM1, GCKR, TEX22, ENTREP2,
G0S2, CTAGE1, ITPK1, RFC2, ZNF684, FPGS, RAB11FIP2, CCT2, NDUFS5, LOC284648, IL40, PNMA8A, CXCR1, DCN, SH2D5, GRSF1, PRPF18, SCGN, STGC3, SRGAP2, OR51M1, DCLRE1B, RHNO1, BAAT, NKX2-1-AS1,
PHF19, OGN, REG1B, RNF34, RHEBL1, CCNA2, FIBIN, MRPL37, FAM30A, BRIP1, MRPS6, GRM6, TIAL1, ABRAXAS1, ASMTL-AS1, CBLL2, NDUFS8, PRKN, NTRK3, ANKRD39, GUCA2B, RFC5, PRM1, ZNF764, MRAP2,
PRIMA1, KIF12, GEMIN4, PDSS1, C21orf91-OT1, LOC100505774, ENO1, LOC100506172, IGHD, NDC80, AKAP3, TMED5, CT62, ALG10, MTREX, FADS2, SOX3, LINC01587, PSAPL1, OTUD4, LRRFIP1, CIP2A, COA6, CYP2C19, SMYD3,
ZNF771, CENPU, CLPS, C16orf54, NEK2, SH3TC1, MRPS18C, IFI27L1, PIK3CD-AS1, GRPEL1, ARGLU1-DT, S1PR4, HOGA1, CENPQ, WDR75, LINC01465, KBTBD12, AURKB, EDA2R, LGI2, VIM, ZC3HC1, CIT, PDE10A, ATL3,
PRR23E, NUP88, LYAR, PPOX, NPC1L1, TYW1, POLR3K, FLJ32790, HMGB2, ANAPC4, CNTLN, OR6W1P, MGC45800, KRTAP4-6, HSPB7, PRPS1L1, SCLT1, UBQLN3, BUB3, LRRC52, SIRPD, IL33, CCDC178, TBC1D25, PCDHA6,
PEX5L, CDC20, TREX2, CUL2, B3GAT1, COL18A1-AS1, GLRX2, KIFC1, CFAP276, MYBL1, QSOX2, PRSS36, ACTR6, GLIPR1L1, ME2, SNHG3, CENPL, ABI2, LMTK2, MAD2L1, DNAJC5G, PRSS33, TKTL2, MRPL21, SCML2,
LRIT1, TRPV2, TTC17, ZMYND12, SEC24B-AS1, TPSAB1, PPIEL, CLDN2, PTCD2, CPED1, MTPAP, CLPB, LINC01555, GBA3, GDF10
